Organism: Homo sapiens
Source: ENCODE eCLIP, as collected in the RBP Gene Set Collection v1.0 (part 2 of 2)
Content: genes whose RNA carries reproducible eCLIP peaks of the protein in the named cell line

Bound RNAs, continued:
ACP1, IGFBP4, HLTF, FECH, PAGE1, BNIP2, HMG20A, MYL12B, UBE2J2, TOR3A, NDRG3, PLD3, AFF4, TOP2A, N4BP2L2, LPIN2, NUP43, ATAD3A, DLK1, BCL7B, MAPK1, GTF2H3, PRMT9, SMCO4, GUK1,
RAB3D, ZDHHC5, CIAO3, NMRAL1, LDAH, SSX2IP, CPNE1, SLC35F6, ATP6V0B, TNIP1, PTMS, MAP2K1, MRPS24, KRR1, TSC22D1, EI24, LAPTM4A, RPS9, HDHD3, ARL1, GGA3, ODR4, FUS, COX11, PSMD14,
PRKCA, MRPL54, GPBP1L1, CDC5L, ZNF529, ICAM2, ANXA11, KTN1, CTDSP2, ANAPC16, PRAME, ACSL3, ETFA, RRP36, ACO1, YWHAB, ARRDC1-AS1, ILF3, B3GNT2, COX5B, RFK, SMYD5, CCAR1, FBXW5, ARAP1,
CGGBP1, SFT2D1, NUDT1, ANTKMT, EID1, PTOV1, IFT25, ZNG1E, CHEK2, RUVBL1, RPL18, QPRT, PAQR8, UFM1, SPAG5, CORO1B, CEP85, SLC25A1, CCNG1, DNAJC7, RAB6A, RBM25, CANX, CDK4, SMU1,
HCCS, NRBF2, MYCBP, GATA2, ATP5MC3, SEC61A1, HNRNPUL2-BSCL2, ZWILCH, NDUFA5, SURF2, SRSF7, SEC61G, TMEM208, RHOC, SPDYC, TRAPPC8, VAPA, SAR1B, UCHL3, KRTCAP2, SOD1, MIR639, NFYA, TRAPPC2L, LTV1,
NDUFAF1, IL10RB, GLRX3, ERVK3-1, SIVA1, PPP2R2A, ATP5MC1, NCLN, TMEM35B, PAGE5, PTPN18, TOMM6, AKIRIN2, GRPEL2, FDFT1, PTPN23, SPHK1, UBE2G1, RANBP1, HMGB1, CETN3, DARS1, SDHAF2, CRIPT, CHP1,
PLCD1, TMED10, LMTK2, OAZ2, RAP1B, DNMT3B, SLC8B1, UTP6, SPR, CLN6, PRSS21, VPS28, TAF7, PDPK1, DBF4, F11R, TRG-AS1, ACIN1, INCENP, RPL41, NUB1, RIMOC1, NOP2, NME1, RBM18,
PITRM1, ZBED11, NECTIN2, NDUFS7, RING1, NUDCD1, P4HB, MPV17, CFAP97, FDX1, SAE1, C22orf39, CKLF, RINT1, C18orf32, MTHFS, UBE2J1, LMBR1L, ERG28, H4C5, IMP3, COLGALT1, PRKDC, STIM1, MROH7-TTC4,
TBL1XR1, GMNN, MRPS30, SPEN, PWWP3A, GORASP2, CPPED1, CERS2, NOL10, ORMDL2, PACSIN2, ISCU, NADSYN1, LSM6, NAA15, NDUFB2, COPB1, CCT5, RBMX, FAHD2A, PSMA3, DYRK1A, DHX36, ATP5MG, PSMA1,
CDCA4, MPC1, MMAB, SLC17A5, HINT3, H2AC25, CCNL1, TMEM214, ESD, PIGC, UBC, WEE1, GLT8D1, MCM3, CDC42EP1, MYB, PIGK, SMC6, EDC3, MTLN, ACBD3, SELENOT, ECI2, SREK1IP1, GAL,
GTF3C6, MSH6, TPR, METTL5, FUBP3, HSPA1B, DNAJC21, LRRC42, ATP2A2, SRP9, E2F6, IL6ST, MAP1LC3B, RPF2, BRAP, FAM162A, CHTF8, ATP13A2, BAG5, NOC3L, PDIA4, PPP1R12A, ATG101, NUP214, MAGEC2,
TMEM128, SELENOK, SDHC, SMIM7, PIGBOS1, ZNF146, MTPN, PLCB3, RBM39, NUP210, SIKE1, NUBP2, H2AC11, COQ4, RSAD1, FADS2, SND1, EXTL3, TMEM177, DERL1, TCOF1, RBM6, HINT1, ZFYVE21, FANCA,
COG5, EDA, TPM4, MRPS15, DHX40, DDRGK1, USP39, ESYT1, HAUS6, C5orf24, CENPF, HIGD2A, SVBP, LASP1, EEF1AKMT4-ECE2, 5S_rRNA, DNAJC14, CCDC90B, SAMD1, ST6GAL1, TMEM43, SETD2, MRPS26, DELE1, SUPT4H1,
DOLPP1, OXNAD1, TSR2, CSTF2, CDCA5, UXT, SRSF3, COA4, B4GALT3, SLTM, NDUFS4, SEMA4B, MAP4K3-DT, PELO, PLA2G12A, OIP5, MRPL20-AS1, PSMD11, SRPRB, GOLM2, NUP58, NDUFS3, PPA2, COPG2, STT3A,
DNAJB9, PIGW, LRRC58, ATP6V1F, PRRC2A, OSBPL9, CES2, PTP4A3, DCLRE1B, C6orf62, HS2ST1, BIRC5, ADAM10, FYTTD1, TCP1, ARL15, MAGEA3, B2M, CENPN, RPL37, ESYT2, PYCR1, URB2, SERPINB1, KIAA1191,
NARS1, STEAP3, MED10, ISG20L2, CHD1L, GAPVD1, CCDC28A, UNKL, SQLE, TIMM50, RBM14-RBM4, NIPSNAP1, RBM3, YLPM1, RSKR, HSPA8, LSM5, SUPV3L1, SF3B6, NELFCD, NDUFB7, ALDH18A1, GATD1, NAXE, DNAJB1,
RAB2A, MDM2, TMEM126B, CRCP, TFAM, UBL5, PCBP2, MIMS1, NDUFB10, ATRAID, EMC4, CTU2, IBTK, IFNGR1, TUSC3, RNF10, AKIP1, MTRFR, GATAD2A, NQO2, COX4I1, GNB1L, KLHL7, LONP1, THUMPD2,
ITGB1, PNPLA8, CDC6, RNASEH2B, HTATSF1, VPS18, MTERF3, CEPT1, TMEM50B, SNRNP70, TSKU, U2AF2, RNASEH2A, VDAC1, UQCRFS1P1, ACAA2, LAPTM5, SPG21, PROSER2-AS1, PDZD11, SEM1, WDR1, CCDC71L, PICALM, BNIP3L,
NPLOC4, POLR2K, RNF41, PDS5A, CMPK1, PPP1R8, TMEM256-PLSCR3, HES4, POLDIP3, GNAI3, TFR2, ASF1B, MGST3, RALGAPB, IMMT, COX8A, LINC02232, POLR3H, POLR3C, SETD5, ID2, JPT2, H2BC4, ELP5, RAP1A,
RAD51, OARD1, MRPL58, MORC3, CHRAC1, LTBP4, CD3D, SAFB, ASDURF, MCL1, KLHL12, RIC8A, GNPDA1, TXNL4B, KPNA4, QKI, PREP, CDC50A, BCL2L12, DNM2, COX20, PARK7, CTPS1, KLF1, SNAP47,
NDUFC2, OXCT1, ATP1B2, TSG101, MBOAT2, IMP4, TK1, ATP6V0D1, LAMTOR3, LYAR, POLR2H, FAM20B, ADSL, ZNF121, HINT2, HMGN2, ADAM15, H2BC8, MIR4458HG, DTD1, ITGB1BP1, CENPW, PFDN1, PITX1, TMEM222,
CPSF1, DUSP11, MRPL14, MMUT, CLIC4, PFKL, RNASEK-C17orf49, KAT6A, ORC2, SERINC1, C8orf88, SLC30A6, FN3K, PSTPIP2, NDUFAF8, RPL12, SLC38A5, A1BG, TIMM44, NAF1, CYBA, SLC25A51, AKR1C1, CNOT8, APIP,
MYO19, LRRC8B, MATR3, BLTP3A, CEP43, MAN1A2, MLF2, CTSB, TES, TMBIM4, SCOC, CAPZB, NDUFA11, ZNF595, VMA22, ARL5B, LTBR, CCND3, NMD3, TMEM242, DCTPP1, SLC38A2, KIF23, CFDP1, UBL7,
ATP6V0C, RWDD3, RPL11, ZNF740, SYNGR3, AASDHPPT, C8orf76, UQCC4, CCDC91, ARHGDIA, PSMB6, TMEM259, TSN, MRI1, REEP6, DONSON, EPRS1, TSPAN13, SLC35D4, HNRNPUL1, NFYC, GART, CDC16, PCNA, CYB561A3,
SLC25A5, SLC25A11, METTL17, RASSF7, GANAB, RPA2, GLB1, GUCY1A2, THRAP3, HSD17B10, MTA2, AMPD2, CFAP36, HNRNPL, MOB1A, GTF3A, ARMC1, MAP7D1, TPI1, TRAPPC11, TMED2, HK1, AP1M1, NOPCHAP1, C9orf78,
CNDP2, ATIC, ARRB1, ZNF511, SNF8, CSK, RALY, PPP1R14B, CLSPN, WDTC1, WDR5, RAD23B, GNAL, EXOSC2, MRPL3, TFB2M, RBM5, NHP2, DFFA, PFN1, THUMPD3, POP5, SREK1, IARS1, AKNAD1,
SNRPC, IMPG1, H3-3A, CCPG1, RHOA, MTCH1, NOLC1, TBL2, ARL2BP, DCXR, LTO1, HAX1, UBAC2, FIBP, YKT6, MCM7, HCFC1, YWHAQ, RPS28, KRABD5, TUT1, CAPZA1, COPRS, NDUFA10, FASTKD2,
XYLB, ZNF252P, RNASET2, GAMT, VPS33B, TXN2, SEPTIN9, JUP, MPZL1, ARL8B, TMEM106B, STMP1, YWHAE, PIGF, CENPV, TIMM8A, BCAP31, INTS13, EIF5A, SQSTM1, PNPO, ATXN7L3B, NDUFC2-KCTD14, ACTR2, ACLY,
ZMYM3, CREB1, PSMD10, USP7, SLC25A39, RB1, EIF4A2, TUBA1C, TMED3, SARAF, TGFB1, ZNF562, FAM89A, SACM1L, HSPD1, STAT5A, FKBP4, RAD17, MOCS2, PLSCR1, ACTR3B, CRNDE, DDX55, ZNF22, RAC3,
PAF1, UNC50, CNP, NR2F6, TLCD4, AIMP2, TARBP2, SMIM29, NCBP2AS2, DSN1, TUBG1, ANP32A, CTSD, ARF1, MTMR2, MTIF2, MRPL47, COPE, TRAF2, ACOT7, RCN2, HDAC2, CDKN2AIP, SDHD, COPB2,
ABHD18, TP53RK, MEIOB, PSMC5, REEP3, DUSP12, CYC1, NAA60, DNAAF2, AAMP, GOLGA3, CHASERR, DDX1, M6PR, SMCHD1, ARL16, KEAP1, MED25, VPS36, BIRC2, MAPK8, ERO1A, DAPK3, FAM168B, ZNF800,
FLOT1, SSR2, NDUFA1, SENP3, SON, NCAPG, TMEM120A, PPIH, SUMF2, ELK1, PDHB, COQ7, CSAG4, CDK16, SCD, GADD45GIP1, FAM3A, FRMD8, NUCB2, LRRC57, MRPS5, RPL10P16, SEPTIN7, ITM2C, SRSF6,
MAN2B1, ARPC3, MCM5, SHLD2, BTBD10, FBXO9, CHEK1, AURKAIP1, KEL, MIF, CDKN1C, MICOS13, MAGEB2, AKAP11, NEK2, MRPL21, KNSTRN, MCM3AP, P3H1, ARHGAP4, H4C9, ZNF326, PSMG3, MARCHF7, KLC1,
ATF7IP2, SS18, RUVBL2, FASTKD4, LSG1, GLE1, MGAT1, CHPT1, TMEM9B, SLC25A3, LINC02715, RPS20, ITCH, RNF103-CHMP3, CCT6A, RNF126, NBL1, YTHDF1, TRIP12, SSR4, MRFAP1, NDUFA2, PRELID1, TSPO, PGLS,
DNAAF4-CCPG1, SCFD1, RBBP6, GATD3, GOLGA7, ACAA1, URM1, PAM16, CPSF7, SLC33A2, MRPL48, CCDC59, PRKCB, RPIA, LMBRD1, UBXN1, HSPA9, RACGAP1, HDDC3, MGA, POLR1D, UQCRH, ATF1, NDUFB5, PIM2,
PTRH2, SDCBP, ZC3H14, PHF5A, TMEM230, IFNAR1, SSR3, GK5, TUBB2A, SENP6, RO60, TIMM8B, TMEM183A, TRAPPC5, MAGEC1, SEC31A, APEH, WDR43, BLOC1S1, DPH5, PRG2, NUTF2, FAM241A, STX4, BSG,
PSMC3, DCTD, NDUFAB1, NARF, CHD4, OIP5-AS1, PYGO2, SSB, UAP1, RMC1, MARK4, CSTPP1, CNOT11, WASHC4, RPUSD1, YRDC, CHAMP1, ACER3, SNRNP25, H3C12, SF3A1, HIF1A, LUC7L3, ATP5IF1, SLC37A3,
CSE1L, TXN, MED28, C1orf52, ZNF253, MRPS2, PYURF, CNPY2, MIEF1, SRRT, RAC2, MRPL34, TGM2, ATP6V0E1, CD53, PROS1, TMEM98, MYL12A, COX7C, MKNK1, NCKAP1, CCNA2, RTRAF, ASAH1, CDC23,
HMG20B, THSD8, CREG1, IDH3A, PDCD6-AHRR, API5, RHAG, ABHD14A-ACY1, HSPA14, IPO7, HOOK2, SLC25A33, AKIRIN1, NEMP1, SYNCRIP, MYADM, AVPI1, FGD5-AS1, ZNF587B, KLHL21, SF3B4, NDC80, UGDH, TEX261, MAPT-AS1,
AP1S1, CHMP1A, CDS2, GSR, PPP2CA, ARRDC4, MCM8, RNF216, NCSTN, PPT1, MRPL15, RCC1L, ZNF232-AS1, TGIF1, DYNLL1, DDB1, SOD2, PPP6R1, NDFIP1, VPS4A, UBR2, ZDHHC3, DEGS1, ZNF655, TMBIM6,
LSM14A, ARIH2, COA8, DDX46, PRDX3, H2BC11, TXNIP, GNL3, EIF4G1, TNNT1, EFHD2, TMSB10, SLC11A2, ZBED4, REEP5, SCAP, SDHAP3, C17orf58, POLD4, SLC37A4, HOOK3, BCKDK, G3BP1, CPT2, ATP7A,
ZFPL1, SNX17, LARP1, GALNT1, RNF220, RIOK2, COMMD3, SS18L2, FBXW2, STARD3, CDC42SE1, SEC61B, ARPC5, GRPEL1, TMX3, FBL, POLR3GL, SERTAD1, FAM222B, HERPUD1, HMGN4, H1-2, AK6, ROR2, RPS27A,
COPS9, HEBP2, TBP, CD24, REEP4, ACY1, HMGN3, LRR1, PSMB3, CRKL, CENPH, CTXN1, PWP1, TSC22D4, ACSS2, TUBB4B, TBL3, ARID1A, PGBD1, TIMCC, SWI5, CLCC1, TOMM40, AP2B1, INSIG1,
UBE2S, SNHG6, COPS8, PPP6C, IPO4, CCNC, ATP5MC2, GMPS, STX6, LINC02882, CORO7-PAM16, NOP16, SPPL2A, RALB, SCLT1, ENY2, TMEM273, RTL8C, RRN3, SFXN1, ANXA7, CISD1, ACOT9, TADA3, GGH,
ASMER1, NDUFS8, EIF3I, RPS10-NUDT3, FBXO5, H4C4, TSPAN14, TSEN15, EXT2, CAV2, SRSF10, CAPZA2, PLRG1, SERF2, VKORC1, PARS2, CCNT2, CETN2, PRDX4, NELFE, CBX3, FMC1, PLP2, PRDX2, MRPL41,
RPL8, PSMF1, N4BP2, EEF1AKMT4, HEXB, TRAPPC1, PPP1R2, CKS1B, HOXB9, SPIN4, TMEM87A, CDKN2C, AZIN1, SLC10A3, ZCRB1, XBP1, PHF3, SVIP, CMSS1, STOML2, TLE5, ATG13, GET1-SH3BGR, CDK2AP2, TEX264,
ITGB3BP, CREM, PMS2P1, FERMT3, CHAF1A, TRIP4, G3BP2, KAT14, GON7, NFE2L1, CMTM6, YDJC, RPSA, CD99, GFPT1, C1orf122, ATP6V1E1, SLC20A1, MPV17L2, IFITM2, BAZ2A, PIM1, AKT2, FAAP100, PSMA5,
MCAM, NDUFAF2, NDUFA7, DUT, RPS7, NQO1, COTL1, LARS1, TRIP13, PEDS1, SLC71A2, ZFHX3-AS1, KDELR2, NDUFB11, PSMA6, DPF2, HNRNPA2B1, SUCLA2, MINCR, MIDN, SPRTN, AURKB, PTDSS1, RBBP7, PET117,
SRM, NAPA, AGK, TIMM22, PSME3, SACK1A, MCM4, DERPC, GTPBP10, LRRC8C, VPS25, STARD3NL, DHPS, BCAS2, VCP, TOPBP1, CNOT1, SUPT16H, DCUN1D5, SDF2L1, FHOD1, LSM1, TM7SF3, OSBP2, TUBB,
MAD2L2, RNPS1, HSPA4, CHFR, CTNNA1, DNAJC19, THYN1, COMT, ALAS2, RPS8, ZPR1, MTHFD1, TMOD3, FADD, CTC1, RHOG, ZNF714, APOC1, TOP1MT, TMEM14B, KAT8, SLC50A1, DARS2, SLC16A1, USP5,
SCAF11, TRIM59-IFT80, HES1, SNX5, PTGES3, ITFG1, STAT1, RTL10, ARF4, TBC1D7, S100PBP, PODXL2, MUS81, PTRHD1, IMPDH1, BLOC1S2, MAPKAPK5-AS1, MEAF6, ZNF584, IDI1, RHEB, PPP4R1, ARL6IP1, RUNX1, NUDT22,
EIF3L, AP3B1, MPC2, TPD52L1, ECI1, PPP2R1A, IMPDH2, UQCC6, CASP9, OSTC, ZYX, ELP2, GOLGA5, CHCHD4, YAE1, TOB1, NCK1, TTC17, GEMIN4, DLD, PUS7, KDM1A, XPO5, GNB1, NXT1,
MECR, SYAP1, TRUB2, NIPA2, ABCC4, ZNF586, UBR7, ARLN, SF3A3, NRAS, DAP, HM13, PBX2, YIF1B, IRF3, TLN1, RSL1D1, CCDC88A, RNVU1-14, TSLIG3B, ZKSCAN1, TRMT112, TRIP6, NUP188, PDCD5,
RPL39L, OXLD1, POLB, RBBP5, UCP2, R3HCC1, TMEM179B, NOAZFP, PREPL, DCTN3, TFG, CST3, SLC25A36, CDKN3, MTDH, SERBP1, PVT1, SPTY2D1, HADHB, S100A11, ANAPC10, UBAC1, RPS27L, RNH1, FIS1,
CENPU, MRPL53, UBB, MRPL52, ACAT2, AP1B1, CCDC8, MRPS6, UBA52, VPS35, PCMTD1, GNAS, DCAF16, GRSF1, PAIP1, PI4KB, PXMP2, NDUFA13, C2orf68, MARCHF3, PLEKHJ1, PIGH, YME1L1, ITPA, ITGA5,
NAA40, PDIA3, FBH1, TRIM28, BBLN, TRIM59, NEMF, MRPL40, TMEM69, EZR, HDDC2, COPG1, USP14, IER2, GOLT1B, KARS1, GAR1, MOB1B, NLN, RAMAC, SRPRA, TMEM181, DNM1L, RBM27, ELOF1,
PSMD13, RRP1B, RANGAP1, SEPTIN11, UBE2D3, RFC3, SF3B1, RAB5A, CARS1, MAPK6, SRPK2, MECP2, NONO, DNAJC10, UBA2, SNHG16, ATR, GNPNAT1, CNN2, RETREG3, HDLBP, CDC45, ISOC2, CMC1, TMEM258,
MAP3K7, NDUFS6, RPL35, GABARAP, PLOD1, ATP5MF-PTCD1, UBE2G2, KIF5B, POLR2E, MRPL39, SELENOW, RANBP2, GFM2, C21orf58, HMGXB3, OAT, ZFAND2A, TMEM59, PDLIM1, MLF1, PRPF40A, PSMB1, TMEM41A, NBN, ZFAND6,
DR1, WDR3, CDC7, PHB2, CD320, STOM, AP3S1, DNAH14, C14orf119, JKAMP, SNAP23, ADAMTSL4, TSPAN3, RNASEK, CRLF3, CALM1, XRCC6, SF1, JTB, TMUB2, PFDN6, SPRYD7, PDLIM5, UQCRFS1, FDX2,
METTL2B, KCTD20, NME4, RNASEH1, PLPBP, SRRM2, ATP5MJ, OXSM, HAT1, AREL1, COA6, EPB41, DHRS4, TTC27, CYB5A, MRPS34, TMPO, S100A13, LMNA, ACSM3, ZBED10P, CUL5, RBM14, MVB12A, NUP155,
CENPX, ATOX1, DHCR24, DLEU1, RAP2B, LEPR, APTX, LRPAP1, AMFR, PIP4K2B, MAP1A, UBE2Z, ATP5PF, UBE2E1, SMIM1, USP47, DGUOK, GGCT, ZDHHC6, DDX6, NUDT21, RBM12B, VIM, OTUD6B-AS1, PCBD1,
RAN, LAMP2, MTRR, PACRGL, SMIM10L1, HIGD1A, ZHX1-C8orf76, PHF10, COPZ1, AGTRAP, STARD7, POFUT1, COG2, ADPRS, ITGAE, NDUFAF4, WDSUB1, CLTA, CCND2, EIF3K, ACTL6A, TATDN2, PPP1CA, DIAPH1, GET1,
IPO9, OS9, RDX, SCAI, METTL9, RPL28, NOP58, PUS1, LTAP1, TXNDC17, CCNB1IP1, MRPL43, USP48, TMEM9, SHKBP1, IVNS1ABP, POLR3A, PRPSAP1, MAP1S, RNF14, POLE, RTF2, PSAP, CHMP3, OXA1L,
PA2G4, NUDT4, MCM6, ZSCAN16-AS1, HBS1L, TRPM7, GGPS1, PDCD2L, SLC43A3, TIMM13, UBA1, SLC52A2, TJP2, AHSA1, VARS1, EDEM1, CUTA, RAB11FIP1, PPIL2, RAD1, RPS24, TATDN3, FYRD1, RAB27A, RPL32,
NDST1, DUS3L, MRFAP1L1, RSRC2, YIPF3, AGPAT2, CENPA, FOXN2, SURF4, CAPN7, CDK7, GLUL, ABHD16A, MRPL17, MLXIP, RABL6, CS, AP2S1, PSMD2, FHL2, MAPRE3, PRKD3, GLRX5, EIF3J, TMEM141,
SOX12, LMBR1, RTCB, MFF, LGALS8, PDCD2, SH2B3, PHTF1, PTPMT1, APLP2, EIF4G3, ALKBH4, SNHG15, UBAP2L, BZW2, CKS2, ZNF322, PPOX, HSP90AA1, UTP3, LY6E, AIMP1, ATP1A1, ATP6AP2, KIFC1,
STIP1, CCAR2, RCC2, SEC11C, RFLNA, NDUFA8, PSIP1, RFC4, MMS19, MCCC2, SSBP4, DSG2, RPS26, AIFM1, TPTEP1, PRKCH, RFC2, KLHDC10, METTL23, RAB11A, ELOA, HNRNPA0, NSUN5, CHST11, SEC13,
PIK3R2, RPS6, ATP6AP1, METTL26, COPS5, ALDOA, THOC7, GLO1, CHURC1-FNTB, CAB39, DHDDS, TPP1, AVL9, MRPS10, LACTB2, ECM1, GGCX, PARP1, PTTG1, RPL18A, ZNF768, UBE2F-SCLY, BRK1, ATP5PO, GALNT7,
ATP5F1A, SLC35H1, SNRPD2, CNOT9, NSMCE1, PRKAR2B, SUGT1, NOL6, COCH, SNX14, RNU7-1, STAM, PSMD12, TAF9, ADRM1, CTNNAL1, EMP3, TMBIM1, RNASEH2C, MRPL35, WRAP73, RNF26, TPGS2, H2AC13, NAPG,
MRPL30, HEPH, GMPR, ECHS1, ARPC1A, DROSHA, RBIS, ATP5PB, H2AZ1, HIKESHI, COX16, DRAM2, FASTKD5, PRPF19, ILK, SHMT2, ARMC10, FKBP2, APH1A, DUS4L-BCAP29, PRKAR2A, STXBP2, UQCRQ, DYNC2I2, UFD1,
PRKCQ-AS1, TSPAN17, SERPINB9, SLC30A9, COPA, AGPAT3, CDC42SE2, BAZ1B, P4HA2, DPY30, H2AC7, WDR82, MSANTD7, RAB1B, SDF2, HMGCS1, MIF4GD, MALSU1, PREB, XPO6, WTAP, PGP, MIR6125, TM9SF2, SENP1,
MLST8, LMO4, SMAP2, RMDN1, RBBP4, NAP1L4, DIDO1, NKAPD1, CLIC2, SNRNP40, SMC3, SMARCC2, NDUFV2, CSNK1G2, STK40, SKP2, HPRT1, PIEZO1, MRPL13, DEDD2, TOR1A, RETREG2, YY1, REXO2, POMT1,
PKMYT1, MAP2K2, EDF1, MRPL28, RESF1, MARCKSL1, RPL4, HPS1, SRP72, ACAP2, ACYP1, GSK3B, EXOC5, NUDT5, CHMP7, GPX4, ATP5F1B, PUSL1, EXOSC9, FAF1, LINC01278, SAT1, BSCL2, EDC4, UPF1,
INTS10, NTMT1, GLUD1, RPL19, PRELID3B, KHDRBS1, TAX1BP1, STMN1, RTN3, RARS2, UBLCP1, TUBA4A

RNA-binding protein and cell line: DDX3X K562
